Hypocalcemia
Rattus norvegicus, Rat Genome Database disease ontology annotations

Reduction of the blood calcium below normal. Manifestations include hyperactive deep tendon reflexes, Chvostek's sign, muscle and abdominal cramps, and carpopedal spasm. (Dorland, 27th ed)

Identifier: DOID:9009050
Synonyms: Hypocalcemias
Parent terms: is a calcium metabolism disease; is a Water-Electrolyte Imbalance
Child terms with annotated genes: intestinal hypomagnesemia 1 (2); autosomal dominant hypocalcemia (8); Tetany (3)
Evidence codes: ISO sequence orthology

Genes annotated directly (23):
- Aire (autoimmune regulator): ISO from ClinVar PMID:25741868
- Braf (B-Raf proto-oncogene, serine/threonine kinase): ISO from ClinVar PMID:17704260
- Ca5a (carbonic anhydrase 5A): ISO from ClinVar PMID:25741868
- Casr (calcium-sensing receptor): ISO from ClinVar PMID:10935495; ISO from CTD PMID:11701698
- Clcn5 (Cl-/H+ antiporter 5): ISO from ClinVar PMID:25741868
- Cyp27b1 (cytochrome P450, family 27, subfamily b, polypeptide 1): ISO from ClinVar PMID:22588163
- Ercc6 (ERCC excision repair 6, chromatin remodeling factor): ISO from ClinVar PMID:25741868
- Fam111a (FAM111 trypsin like peptidase A): ISO from ClinVar
- Foxg1 (forkhead box G1): ISO from ClinVar PMID:19564653
- Fra10ac1 (FRA10A associated CGG repeat 1): ISO from ClinVar PMID:25741868
- Gata3 (GATA binding protein 3): ISO from ClinVar PMID:14985365
- Gata6 (GATA binding protein 6): ISO from ClinVar PMID:25741868
- Gnas (GNAS complex locus): ISO from ClinVar PMID:10980525
- Lrba (LPS responsive beige-like anchor protein): ISO from ClinVar PMID:25741868
- Nf1 (neurofibromin 1): ISO from ClinVar PMID:11292340
- Nus1 (NUS1 dehydrodolichyl diphosphate synthase subunit): ISO from ClinVar PMID:25741868
- Pkd1 (polycystin 1, transient receptor potential channel interacting): ISO from ClinVar PMID:25741868
- Poc1a (POC1 centriolar protein A): ISO from ClinVar PMID:25741868
- Pomc (proopiomelanocortin): ISO from CTD PMID:3017235
- Pth (parathyroid hormone): ISO from CTD PMID:11701698
- Ptpn11 (protein tyrosine phosphatase, non-receptor type 11): ISO from ClinVar PMID:11704759
- Rit1 (Ras-like without CAAX 1): ISO from ClinVar PMID:25741868
- Tbx1 (T-box transcription factor 1): ISO PMID:32110744

Further genes annotated to more specific terms (8):
Akap5 Amelx Bglap Cnnm2 Gna11 Tbce Trpm6 Trpm7
